GATA1 (GATA binding protein 1) (part 3 of 7)
Homo sapiens, UniBind robust binding sites

Method: ChIP-seq peaks with a well-placed motif match, within 1000 bases of a transcription start site; from most of the collection's experiments

Genes with a site, most supported first, continued:
DAP, DAP-DT, ENSG00000248693, C5orf22, TARS1, LIFR-AS1, MIR3650, C9, C7, ENSG00000248668, ENSG00000177738, DIMT1, CENPH, ENSG00000280187, AK6, RAD17, TAF9, MCCC2, TBCA, FAM151B, FAM151B-DT, AC123595.2, SLCO4C1, TRIM36, PGGT1B,
AC008494.3, AC113398.2, AFF4, AFF4-DT, VTRNA2-1, Vault-3, SNORA74D, VTRNA1-1, ENSG00000292256, PCDHGA9, DIAPH1, ENSG00000228737, DELE1, ARHGEF37, FAXDC2, HAVCR2, PANK3, ENSG00000253683, ENSG00000248996, PDLIM7, CLK4, LTC4S, ENSG00000250900, PSMG4, ECI2,
ECI2-DT, AL136309.4, ENSG00000260239, FARS2-AS1, ENSG00000230570, NEDD9, TMEM170B, MCUR1, JARID2-AS1, SCGN, ENSG00000290217, H2AC4, H3C3, ENSG00000283064, H2AC7, H2BC7, ENSG00000282988, ZNF322, ZSCAN12, ENSG00000225173, LINC01623, C6orf136, PSORS1C1, WHR1, DXO,
PRRT1, GPSM3, ZBTB9, ENSG00000274259, TAF11, USP49, CCND3, TAF8, MAD2L1BP, GTPBP2, TRAM2, BEND6, SNORD50B, NDUFAF4, CRYBG1-AS1, SMPD2, PPIL6, MICAL1, PKIB, NKAIN2, ENSG00000226149, SAMD3, LINC03002, PEX3, RMND1,
MIR1273C, LINC02901, FNDC1-AS1, LOC441179, ERMARD, DYNLT2, AC073957.1, RNF216P1, RBAK-RBAKDN, SNX13, ENSG00000279048, SNHG26, KLHL7, ENSG00000230658, LINC03007, SKAP2, ZNRF2, TRPC6P10, GARS1, FLJ20712, ENSG00000229497, ENSG00000228903, POLM, IGFBP3, MRPS17,
ZNF273, MIR4650-1, ENSG00000281008, AC002456.1, MIR591, ZSCAN25, CYP3A137P, MBLAC1, ENSG00000184414, ENSG00000289886, ENSG00000236848, ENSG00000289956, PIK3CG, TMEM168, ENSG00000227532, LRRC4, TNPO3, TPI1P2, RNU6-223P, LUC7L2, FMC1, FMC1-LUC7L2, RNU6-85P, TRBV6-6, LINC00996,
MNX1, ENSG00000243479, ADAM7, PTK2B, MIR6843, LOC105379350, AC087362.1, HTRA4, AC108863.2, AC103724.3, THAP1, ENSG00000286837, HGSNAT, ENSG00000290028, TCEA1, LYPLA1, RNU6ATAC32P, ENSG00000251396, ARMC1, VCPIP1, C8orf44-SGK3, ENSG00000213003, LOC101927040, TPD52, ENSG00000276418,
SNX16, LINC02235, ENSG00000253394, VPS13B, VPS13B-DT, YWHAZ, COL14A1, SQLE-DT, CASC11, ENSG00000229140, SLA, ENSG00000181135, VPS28, ZNF517, DOCK8-AS1, AL158832.1, ERMP1, NFIB, CCDC171, SAXO1, RRAGA, FOCAD, NDUFB6, CYP4F26P, PTENP1,
PTENP1-AS, IL11RA, ZFAND5, AOPEP, AL157936.1, CDC14B, ENSG00000224001, GALNT12, LOC124902229, AL359710.1, TMEFF1, TMEM38B, ECPAS, HSDL2, ALAD, RNY1P15, NR6A1, RN7SL30P, AK1, EEIG1, SLC25A25, NAIF1, TOR1B, MED27, NTNG2,
DPP7, RNF224, EHMT1, CA5B, ZFX, ENSG00000289472, CHST7, SYN1, ENSG00000279422, ENSG00000280375, MORF4L2, ENSG00000231154, CLDN2, EOLA1, ENSG00000241489, NSDHL, CETN2, RN7SL697P, F8, CCNL2, MRPL20-AS1, CDK11B, FO704657.1, MEGF6, UTS2,
TNFRSF9, ENSG00000288816, RERE, KIF1B, AL354956.1, PEX14, FBXO6, VPS13D, CFAP107, RNU1-1, AL137802.2, RNU1-2, RPS15AP6, ENSG00000236216, ENSG00000289014, RPL11, CNR2, SYF2, AL031432.4, RHD, ENSG00000259984, MTFR1L, AL020996.1, PDIK1L, NUDC,
SRSF4, AL137857.1, MIR4420, ENSG00000278997, PHC2, ENSG00000233246, GPR199P, AGO1, MTF1, ENSG00000235549, MACF1, ENSG00000290111, CCDC30, ZNF691, ZNF691-DT, RPS8, AL592166.1, SNORD55, RNU5E-6P, ZFYVE9, COA7, MROH7, MROH7-TTC4, LINC01748, NFIA-AS1,
ANKRD13C, ANKRD13C-DT, ZRANB2, ZRANB2-DT, RABGGTB, SNORD45C, SNORD45B, RNA5SP20, FUBP1, GIPC2, TTLL7, CTBS, LRRC8D, ENSG00000272931, EVI5, GCLM, RPL21P26, SLC44A3-AS1, EXTL2, AC104506.1, DPH5, LOC101928334, CLCC1, LAMTOR5, CYMP-AS1,
ENSG00000234020, RNU6-151P, KRT18P57, INKA2, INKA2-AS1, LOC124904669, ATP1A1-AS1, WDR3, GDAP2, GPHRB, LINC00869, ENSG00000206828, ENSG00000289041, PIP5K1A, AL589765.7, THEM4, S100A10, AL450992.1, ILF2, RPS27, NUP210L, PMVK, EFNA4, EFNA4-EFNA3, RHBG,
MIR9-1HG, MEF2D, INSRR, PEAR1, ENSG00000286151, SLAMF6, ITLN1, RNA5SP61, MIR3658, POU2F1, ENSG00000272205, ATP1B1, KIFAP3, GORAB-AS1, GORAB, SUCO, CACYBP, LOC124904756, ENSG00000273062, ABL2, LOC124904687, RNA5SP72, SWT1, ENSG00000228687, CFH,
LAD1, AC119427.1, NAV1, NUCKS1, ENSG00000279946, HHAT, RRP15, ENSG00000223375, LINC02817, RNU6-1008P, CNIH4, TMEM63A, PYCR2, ENSG00000255835, GUK1, RNA5SP78, NTPCR, AL160408.2, ENSG00000228044, HEATR1, FH, AL645465.1, AL451007.2, C1orf202, RNU6-999P,
RNU1-132P, SH3BP5L, MIR3124, PGBD2, RBM17, PRKCQ, PRKCQ-AS1, TAF3, AL157385.2, HIRAP1, RAB18, BMS1, DEPP1, CEP164P1, ZFAND4, PRKG1, CTNNA3, PBLD, ENSG00000213025, DDX21, SAR1A, ENSG00000229097, P4HA1, ANXA7, USP54,
SEC24C, LOC124902453, AC018511.1, AC018511.2, POLR3A, ENSG00000226659, GHITM, NUTM2A-AS1, LINC00863, ENSG00000225118, FRA10AC1, MMS19, UBTD1, PYROXD2, SEC31B, AL133215.3, FBXW4, PSD, FBXL15, LINC02661, RPL7P35, AL157786.1, ZDHHC6, VTI1A, WDR11,
WDR11-DT, BUB3, LRRC27, SIRT3, PSMD13, CRACR2B, ENSG00000229671, RNU6-1143P, ENSG00000230593, RRM1, TRIM68, OR52B6, OR56B3P, AP006259.1, AC013549.3, COPB1, CYP2R1, PLEKHA7, ENSG00000290957, LOC124902847, DEPDC7, ENSG00000254708, ELF5, IFTAP, API5,
RN7SKP287, AC068205.2, ALKBH3, ENSG00000246250, AC116021.1, MADD-AS1, AP000781.1, FAM111A, MRPL16, MS4A6A, MS4A4A, MS4A4E, GANAB, ESRRA, AP005273.1, FAUP4, CFL1, B4GAT1, B4GAT1-DT, AP002336.1, KRTAP5-14P, FOLR3, AP002761.2, PGM2L1, MIR326,
RN7SL786P, UVRAG, CAPN5, DDIAS, EED, FZD4, ENSG00000255679, AASDHPPT, KBTBD3, CUL5, AP003307.1, C11orf65, ENSG00000287245, PTS, LINC02762, TTC36-AS1, DDX6, AP004609.3, HINFP, POU2F3, SLC5A4P1, OR8B8, AP000821.1, DCPS, TIRAP-AS1,
ACAD8, THYN1, KDM5A, RAD52, ENSG00000289832, RNU6-174P, ENSG00000256913, ATN1, ACSM4, AC091814.1, CLEC9A, ENSG00000256803, AC022276.1, WBP11, C12orf60, MGP, PLEKHA5, RECQL, GOLT1B, ETNK1, ETNK1-DT, AC022509.3, MRPS35, ENSG00000256377, AC009320.1,
ENSG00000233381, ENSG00000242314, BICD1, FGD4, PRICKLE1, PLEKHA8P1, SLC38A2, AMIGO2, DRC2, RPL32P27, DIP2B, AC068888.2, ATF7, ATF7-NPFF, HNRNPA1, ENSG00000289154, COPZ1, TESPA1, RNF41, ENSG00000257303, PAN2, HSD17B6, PRIM1, MIRLET7I, LINC01465,
AC048341.2, PSMC6P2, NUP107, LOC100507250, SLC35E3, ENSG00000256678, TBC1D15, ENSG00000236333, ATXN7L3B, AC025257.1, LOC100287355, DUSP6, LINC02392, LINC01619, USP44, ENSG00000257489, GOLGA2P5, SELPLG, UNC119B, DENR, ENSG00000280381, SNRNP35, AC068790.7, ENSG00000178882, UBC,
EP400P1, CNOT4P1, MICU2, AL136439.1, STARD13, SUGT1P3, LINC01198, KPNA3, AL136301.1, DLEU2, ENSG00000276089, INTS6, PIBF1, ENSG00000234267, STK24, ENSG00000224418, ABHD13, LIG4, AL442128.2, OR4U1P, RNASE7, CHD8, TRAJ61, TRAJ56, OXA1L,
OXA1L-DT, ACIN1, SLC7A8, CMTM5, DHRS4, DHRS4-AS1, TM9SF1, AL161663.2, RNA5SP384, ENSG00000214900, ATL1, SOCS4, WDHD1, LINC00520, AL355073.1, LINC02284, TMEM260, L3HYPDH, ENSG00000288928, LOC124903437, AL122035.2, MAX-AS1, AL355076.2, RDH11, RDH12,
ZFYVE26, RAD51B, SRSF5, SLC10A1, LOC646548, ENSG00000259033, ADAM21, SYNJ2BP, SYNJ2BP-COX16, HEATR4, ALDH6A1, AL049780.2, JDP2, AF111169.1, GPR65, FOXN3-AS2, DICER1, DICER1-AS1, SNORD113-1, ZNF839, ENSG00000259775, IGHV3-48, EMC7, PGBD4, GOLGA8A,
LINC01852, ENSG00000259307, BAHD1, LOC105370791, TTBK2, MAPDA, LCMT2, WDR76, ENSG00000289277, SNORA41B, ENSG00000273674, AC073964.1, ENSG00000259296, ENSG00000289025, GNB5, PIGB, PIGBOS1, TCF12-DT, RPS13P7, RNF111, ENSG00000259675, TPM1, ENSG00000259498, AC007950.1, ZNF609,
OAZ2, PDCD7, CILP, ENSG00000270690, AC027088.2, MIR6881, ENSG00000260274, ENSG00000289561, WHAMM, ENSG00000291212, AEN, MFGE8, KIF7, MESP2, AC021422.1, LINC01585, BLM, CRTC3-AS1, FAM174B, CHD2, MIR3175, TTC23, LRRC28, HBZ, RPL3L,
MLST8, PRSS21, ENSG00000228146, ZNF597, DNASE1, SEPTIN12, SMIM22, TXNDC11, AC010333.3, ERCC4, COQ7, COQ7-DT, THUMPD1, ACSM3, PDZD9, GGA2, KCTD13, ENSG00000247735, ALDOA, MIR762HG, PRSS8, ITGAM, AC026471.4, ENSG00000289889, ENSG00000260472,
AC074050.2, CLUHP3, MYLK3, AC023813.1, LINC02140, LOC105371272, DOK4, CFAP263, SETD6, ENSG00000289004, AC012325.1, RNU7-42P, RNU6-898P, ENSG00000291265, ST3GAL2, COG4, SF3B3, PHLPP2, PSMD7, PSMD7-DT, MON1B, AC027279.1, LINC01229, MAFTRR, GCSH,
ENSG00000260643, ENSG00000284512, ENSG00000200084, CENPBD1P, AFG3L1P, TLCD3A, INPP5K, PITPNA-AS1, DPH1, PAFAH1B1, GP1BA, MIR324, ACAP1, NLGN2, TMEM256, ENSG00000262481, ENSG00000279174, AC129492.2, ENSG00000288993, ENSG00000279152, PFAS, LOC124903916, AC135178.4, COX10-DT, ENSG00000230647,
ENSG00000233098, CCDC144NL, UNC119, ENSG00000264066, MIR144, MIR4732, ENSG00000178082, RPL21P123, RPS17P3, ENSG00000290858, ENSG00000265118, TLK2P1, AC022706.1, AP2B1, GAS2L2, RPS2P50, AC243571.2, DDX52, MIR6779, ENSG00000265428, RPL19, MED1, THRA, ENSG00000287644, ENSG00000279806,
KRT13, PSMC3IP, AC067852.5, ENSG00000279602, NMT1, FMNL1, ENSG00000267121, ENSG00000262879, EFCAB13, ENSG00000263293, CDK5RAP3, IGF2BP1, AC091133.3, COX11, STXBP4, AC015845.2, YPEL2, ENSG00000241913, HEATR6, ENSG00000267416, WFDC21P, USP32, PPM1D, AC005972.3, ENSG00000272164,
BPTF, MAP2K6, NAT9, SLC38A12, MRPL58, RECQL5, SAP30BP, AC087289.4, SNHG16, AC015802.4, ST6GALNAC2, MGAT5B, C1QTNF1-AS1, CCDC40, TBC1D16, ENSG00000279259, ENDOV, ANAPC11, ALYREF, CSNK1D, ENSG00000287737, HEXD, ENSG00000266575, SMCHD1, AP001025.1,
RAB12, RN7SL862P, NAPG, LDLRAD4, RNMT, RNU6-316P, ENSG00000264289, ENSG00000289624, NPC1, TAF4B, ENSG00000278986, ATP5F1A, HDHD2, SKA1, RTTN, LOC105372180, TMEM259, RNU6-2, LOC100288123, AC012615.5, TLE6, MATK, MAP2K2, C3, PEX11G,
PRR36, ENSG00000267986, S1PR5, ENSG00000213303, ZNF44, GET3, NFIX, YJU2B, ENSG00000268564, HACL2, ENSG00000279198, ENSG00000269243, AC008764.5, AC010463.3, MPV17L2, ZNF431, ZNF728, URI1, RNA5SP472, FFAR1, ZNF571-AS1, ZNF573, ENSG00000267422, EIF3K, ENSG00000267375,
HNRNPL, ACP7, ZNF575, ZNF221, ZNF296, EXOC3L2, EML2-AS1, FBXO46, ENSG00000268879, ENSG00000279161, ENSG00000278999, NOP53, GFY, KLKP1, KLK7, ENSG00000268581, ZNF320, ENSG00000274892, ENSG00000270347, ENSG00000186152, TNNI3, PPP6R1, ZNF579, ZNF524, FIZ1,
ZNF550, LINC02560, MZF1, RPL23AP79, ENSG00000269032, ADI1, LOC124907725, ENSG00000289191, E2F6, RAD51AP2, ENSG00000235497, UBXN2A, ENSG00000289567, SELENOI, AC013472.3, SLC5A6, ATRAID, MPV17, MRPL33, ENSG00000229816, EIF2AK2, ENSG00000288994, LOC124900542, LINC01819, PIGF,
TTC7A, MSH2, PPP1R21, ENSG00000272663, RTN4, ENSG00000289606, RN7SL51P, PELI1, AC012368.1, ENSG00000288932, SERTAD2, RAB1A, AC017083.1, RNU6-105P, ENSG00000289463, DYSF, ENSG00000233155, GCFC2, AC005034.6, IMMT, AC009309.1, NCAPH, LMAN2L, ENSG00000273595, ENSG00000225328,
BUB1, LOC105373554, ZC3H8, ENSG00000225398, SLC35F5, ELOAP1, SPOPL, ENSG00000228043, MTND5P24, ARHGAP15, AC074099.1, GALNT5, BAZ2B, ENSG00000280105, ENSG00000213981, ENSG00000213148, HOXD1, HAGLR, PJVK, RNU6ATAC19P, NCKAP1, AC114760.2, RNU6-1029P, NDUFB3, HYCC2,
ENSG00000289294, ABI2, CCNYL1, KANSL1L, AC006994.2, IKZF2, SNHG31, ENSG00000232970, LOC105373876, BCS1L, ZNF142, TTLL4, FEV, LOC105373888, CUL3, SRXN1, SMOX, ENSG00000231071, SLC23A2, TRMT6, MCM8, ENSG00000286235, AL035252.5, ENSG00000279322, ENSG00000286311,
AL133343.1, EFCAB8, ROMO1, NFS1, ACTR5, LOC124900463, MYBL2, PABPC1L, ENSG00000283142, LOC101929863, AL031666.3, RPL35AP, RNU6-919P, MRGBP, MIR99AHG, HEMK2, IFNAR1, DONSON, ENSG00000237945, RCAN1, AP000688.3, ENSG00000289445, ZBTB21, LINC01671, ENSG00000288593,
TSPEAR, MCM3AP, YBEY, UFD1-AS1, C22orf39, COMT, ENSG00000289564, LOC124900476, MYO18B, CASTOR1, RN7SL20P, TOM1, AL008635.1, CSF2RBP1, MPST, PDXP-DT, APOBEC3G, PDGFB, ATF4, ACO2, SLC25A5P1, PRR5-ARHGAP8, MOV10L1, AC023483.1, SSUH2,
SETD5, BRPF1, IRAK2, FBLN2, ENSG00000235629, SH3BP5-AS1, DPH3, OXNAD1, ENSG00000213871, AZI2, ZCWPW2, NIFKP7, PLCD1, AC009743.1, ENSG00000227245, KIAA1143, KIF15, SACM1L, ENSG00000230530, CRIPTO, MON1A, GNAI2, RASSF1-AS1, HEMK1, ENSG00000289504,
DCAF1, GLYCTK, ITIH4, SELENOK, ENSG00000289063, SLMAP, AC098479.1, LOC105377155, ENSG00000242960, ENSG00000239614, TBC1D23, CEP97, ENSG00000242759, DUBR, SLC35A5, SPICE1, ENSG00000285943, TIGIT, LOC124906346, TXNRD3, DNAJB8, RAB7A, CNBP, LOC105374101, DNAJC13,
NME9, RNF7, ENSG00000285558, U2SURP, U2SURP-AS1, SLC9A9, ENSG00000279320, ENSG00000289451, CPA3, LINC02877, DHX36, ENSG00000240666, RNA5SP146, PPM1L, SERPINI1, GOLIM4, AC069243.1, AC073288.2, MMACHCP1, ZNF639, PARL, RPSAP31, ENSG00000283765, RFC4, ENSG00000223117,
ENSG00000214145, RN7SL434P, RN7SL738P, ZDHHC1P1, SMCO1, NRROS, ENSG00000288990, AL645924.1, LRPAP1, TADA2B, CFAP184, SH3TC1, ENSG00000287154, BOD1L1, MIR5091, PI4K2B, SEPSECS, ENSG00000281501, PGM2, AC021860.1, TMEM156, AC096586.1, SLC10A4, USP46, ENSG00000272969,
NMU, RNU6-652P, AASDH, ENSG00000269921, ENSG00000248763, RNA5SP163, CDKL2, USO1, AC107072.1, CNOT6L, PRKG2, MAPK10, GPRIN3, BMPR1B, PAPSS1, SGMS2, ENSG00000243280, ZGRF1, LARP7, CAMK2D, SEC24D, TRPC3-AS1, TUBAP10, LINC02615, ENSG00000280059,
ENSG00000249311, FREM3, PLRG1, ENSG00000250910, RAPGEF2, KLHL2, TMEM192, GALNT7-DT, ENSG00000271538, MIR3945HG, CCDC110, ENSG00000249679, FASTKD3, ENSG00000280449, PDZD2, ENSG00000272086, NPR3, ENSG00000249572, RPL37, SLC38A9, ZSWIM6, ENSG00000288936, ENSG00000241991, KGD4, ANKRD31,
ANKDD1B, ENSG00000251585, TMEM161B, TMEM161B-DT, ARRDC3-AS1, MAN2A1, DCP2, LOC102467226, PPIC, ENSG00000279370, MIR3936, LINC01843, AC026691.1, NPY6R, MYOT, ETF1, RNU6-572P, AC113361.1, CD14, ENSG00000280047, TCERG1, ENSG00000250346, SYNPO, LARP1, UBLCP1,
ENSG00000288764, SPDL1, LCP2, LINC01366, ENSG00000288615, GABRP, NPM1, SNORA74B, ENSG00000289493, RNF44, OR2V2, AC008443.9, NRN1, BMP6, MAK, GFOD1, ENSG00000237786, CD83, ENSG00000234261, ENSG00000216364, LOC105374971, TDP2, ACOT13, CMAHP, H3C2,
H1-2, ENSG00000217159, H3C7, HCG11, LOC105374988, H2BC12, H2AC12, PRSS16, LOC100131289, ENSG00000217862, H4C11, LOC124901506, ZSCAN23, ENSG00000286819, Z98745.2, OR2U1P, ENSG00000237775, VARS2, CSNK2B, GPANK1, MPIG6B, MSH5, CLIC1, MSH5-SAPCD1, ATF6B,
AGPAT1, RNF5, TAP1, PSMB9, SLC39A7, RNY4P10, RXRB, ZBTB22, MIR5690, STK38, CCDC167, ZFAND3, PEX6, CUL9, TTBK1, DLK2, MRPS18A, RBM22P4, CYP39A1, SLC25A27, MCM3, ENSG00000216775, ENSG00000288014, KHDRBS2, ENSG00000262651,
ENSG00000279289, TTK, DOP1A, SLC35A1, ANKRD6, ENSG00000284999, RNU6-527P, ARMC2, CEP57L1, WASF1, RNU6-1115P, TRAF3IP2, FRK, FAM184A, MAN1A1, AL078600.1, TPD52L1, NCOA7-AS1, ECHDC1, ARG1, PDE7B-AS1, MAP7, MAP7-AS1, STX11, SAMD5,
ENSG00000285889, SSR1P1, SYNE1-AS1, AL080276.2, SNORD28B, ARID1B, LOC124901449, HNRNPH1P1, MAS1, AL136099.1, PDGFA-DT, ENSG00000288792, TNRC18, ENSG00000290091, TMEM106B, ENSG00000228953, LINC02981, LOC105375216, RPL7AP78, LINC03013, TRGV10, ENSG00000289366, POLD2, AC020743.2, COBL,
EGFR-AS1, TPST1, RABGEF1P1, CCL24, ZP3, ENSG00000232756, RPL13AP17, SRI, COX6A1P7, CLDN12, ENSG00000273299, TMBIM7P, CHCHD4P1, SAMD9L, TMEM130, ZBED8L, CYP3A4, AC073842.2, LAMTOR4, ENSG00000289760, FBXL13, AC004917.1, RNA5SP236, RPL37AP6, DLD,
LSMEM1, SAMTOR, CAV1, AC002465.2, AASS, ENSG00000234418, IQUB, HYAL4, GRM8-AS1, ENSG00000244556, AC084864.1, AC008154.2, SLC35B4, TRIM24, RAB19, NDUFB2, TAS2R4, ENSG00000279223, CASP2, ENSG00000231840, ZNF212, AC073314.1, FASTK, INSIG1, INSIG1-DT,
ANGPT2, MIR4659A, ENSG00000254091, LINC03019, ENSG00000289145, LOC105379311, RNU6-892P, AC105206.1, POLR3D, MIR320A, AC104561.4, INTS9, GSR, AC124067.4, EIF4EBP1, GOLGA7, FNTA, SPIDR, MCM4, AC064807.4, AC100821.2, MOS, RPL37P6, RAB2A, GGH,
ADHFE1, ENSG00000285791, AC009879.4, ZC2HC1A, ENSG00000286675, LOC124901966, ENSG00000290914, WWP1, TMEM67, NDUFAF6, ATP6V1C1, AP003550.1, LRP12, OXR1, ANGPT1, EIF3H, RAD21, TYW2, AC046195.2, ENSG00000279786, LINC01300, LY6S-AS1, TOP1MT, ENSG00000254812, RN7SL592P,
RCL1, MIR101-2, AL158147.1, AL135786.2, ENSG00000288876, ENSG00000237137, CNTLN, HAUS6, DCAF12, CCL27, DNAJB5, DNAJB5-DT, ENSG00000279489, CREB3, NPR2, CCIN, LINC01410, LOC124906869, ALDH1A1, ENSG00000270954, PCA3, KIF27, ISCA1, ENSG00000229530, ASPN,
MIRLET7A1, ERCC6L2-AS1, GAS2L1P2, ENSG00000254633, MIR1302-8, TMOD1, TEX10, TMEM246-AS1, RAD23B, ENSG00000226604, CUTALP, DENND1A, GOLGA1, GAPVD1, ABL1, LAMC3, CCDC187, SNHG7, SNORA17A, SNORA17B, ENSG00000281808, ARSL, TMSB4X, PIGA, BMX,
CTPS2, RBBP7, MAP7D2, AF241728.2, MID1IP1, ENSG00000236751, ZNF41, ZNF182, SPACA5, ZNF630, AC244636.3, VN1R110P, PRAF2, AC232271.1, CLCN5, MAGEH1, MIR4536-2, MIR4536-1, JPX, ENSG00000274430, ENSG00000276784, RLIM, GPR174, TIMM8A, RADX,
TBC1D8B, NUP62CL, RHOXF1-AS1, LAMP2, C1GALT1C1, ENSG00000237331, RNU6-122P, ENSG00000228089, MBNL3, PHF6, RTL8C, G6PD, VAMP7, DDX3Y, LOC105377225, MTATP8P1, MTATP6P1, AGRN, NADK, WRAP73, ENSG00000285629, PIK3CD-AS2, RNU5E-4P, TNFRSF8, PDPN,
AL031293.1, AL121992.3, EMC1, LINC01757, ECE1, ENSG00000285794, TCEA3, STPG1, RCAN3AS, ZNF593, C1orf232, LOC124904769, SNORA73B, SNORA73A, TRNAU1AP, EPB41, TINAGL1, PEF1, ENSG00000235790, AC114488.3, AL354919.2, AK2, AL513327.3, ZMYM4, AL596257.1,
GNL2, AL513220.1, SNORA63, UTP11, SNORA55, AL035404.2, GUCA2A, FOXJ3, ENSG00000224751, ERI3, PRDX1, AGBL4-IT1, LOC105378710, RN7SL788P, AL606760.2, LOC124900439, PARS2, OMA1, AL035411.3, HSD52, FGGY, USP1, DOCK7, DOCK7-DT, ROR1-AS1,
MIER1, ENSG00000289394, SLC35D1, ENSG00000238139, NEGR1-IT1, AL513166.1, NEXN, ADGRL2, SSX2IP, CLCA1, HS2ST1, SELENOF, GBP5, AL596214.1, ZNF644, PRKAR1AP1, RPAP2, GLMN, RNU4-59P, RN7SL692P, MTATP6P13, MTCO3P21, MTND3P21, ENSG00000250890, VAV3,
VAV3-AS1, GSTM3, RBM15, RBM15-AS1, CYMP, LRIF1, AL360270.3, PPM1J, ENSG00000261595, DCLRE1B, AP4B1, ENSG00000233730, AL390066.2, TTF2, ENSG00000270719, HSD3B1, RNVU1-4, ENSG00000290121, NBPF12, PRKAB2, ENSG00000180867, AC242426.2, CHD1L, ENSG00000232265, CIART,
UBE2D3P3, ENSG00000229357, SETDB1, GABPB2, TUFT1, AL365436.2, MRPL9, OAZ3, S100A11, S100A3, S100A16, JTB, JTB-DT, IL6R-AS1, MTX1LP, RUSC1-AS1, ASH1L, AL590666.3, AL590666.5, FCRL3-AS1, CD1B, OR6K1P, PEX19, AL590714.1, AL592295.5,
HSPA6, ATF6, ATF6-DT, NUF2, RGS5, LOC127814295, RPS13P1, FMO8P, FMO9P, ADCY10, MIR557, SCYL3, TNFSF4, ZBTB37, RABGAP1L-DT, RABGAP1L-AS1, CEP350, AL353708.1, RPS24P5, RPL18P2, RGL1, ARPC5, LOC100420254, LINC01036, RGS18,
AL357793.1, AC104461.1, ENSG00000223396, ENSG00000234678, ENSG00000226862, ENSG00000231547, LINC01353, ZC3H11A, ZBED6, SNRPE, RNU2-19P, AVPR1B, AVPR1B-DT, RASSF5, IL19, MIR205HG, RNU5A-8P, PACC1, HLX-AS1, ENSG00000227925, ENSG00000229399, ENSG00000288999, ENSG00000223282, H3-4, TRIM67,
LINC01354, ENSG00000286263, ENSG00000227962, TBCE, ENSG00000289628, CHRM3, OR3D1P, OR14I1, KLF6, ENSG00000288755, AKR1C3, LOC124900291, RN7SL445P, SFMBT2, ENSG00000278982, CELF2-AS2, PROSER2, CDC123, NUDT5, OPTN, CCDC3, ENSG00000289266, PHYH, ST8SIA6, AL358780.1,
RN7SKP37, BMI1, PRTFDC1, ENSG00000285859, LINC02652, DDX10P1, ZEB1, ATP6V1G1P4, GJD4, LINC01264, ENSG00000285712, ZNF32-AS1, ENSG00000224162, WASHC2C, ENSG00000228702, ENSG00000290460, MAPK8, AC035139.1, TMEM273, HMGB1P50, C10orf53, DKK1, PRKG1-AS1, LOC105378305, ENSG00000233643,
NRBF2, DNA2, CCAR1, PSAP, SYNPO2L, NDST2, PLAU, NDUFA8P1, RN7SL284P, AC010163.1, PPIF, SH2D4B, PTEN, IFIT1, CPEB3, MARCHF5, HELLS, PAWRP1, AL136181.1, TM9SF3, AL355490.2, R3HCC1L, SLC25A28, PAX2, AL133387.1,
OGA, KCNIP2-AS1, SUFU, CYP17A1, LOC124900297, AL592546.3, ENSG00000279796, PDZD8, CACUL1, BAG3, FAM53B-AS1, RPS27P18, STK32C, MIR202HG, MIR202, PTDSS2, XNDC1CP, TRIM21, ENSG00000291144, ENSG00000176752, HBG2, OR51B3P, CNGA4, ARFIP2, TIMM10B,
ENSG00000283977, ENSG00000289976, ENSG00000289116, PIK3C2A, MRGPRX2, KIF18A, ENSG00000281880, AL035078.3, WT1, EIF3M, PRRG4, CSTF3, CSTF3-DT, HSD17B12, ENSG00000254512, ENSG00000283483, PHF21A, ENSG00000255007, MYBPC3, SLC43A3, UBE2L6, DTX4, OR10V1, STX3, TMEM138,
SCGB1A1, SNORD28, SNORD25, SNORD27, SNORD26, SNORD30, LOC124900306, RTN3, DNAJC4, LINC02724, SLC22A11, EHD1, SNX15, TIGD3, SCYL1, ZNRD2, ENSG00000260233, KAT5, ALG1L8P, ENSG00000254447, NDUFS8, GLTC1, C11orf24, LOC105369363, TPCN2,
LTO1, IL18BP, LOC105369376, ENSG00000256681, DNAJB13, AP001085.1, MIR548AL, AP001972.1, MOGAT2, ENSG00000255507, INTS4, AP003086.1, NARS2, MIR4300HG, PCF11, TMEM126B, ENSG00000254699, FZD4-DT, ENSG00000279733, ENSG00000280379, SCARNA9, ENSG00000273885, ENSG00000275146, ENDOD1, SLC35F2,
C11orf87, IL18, AP002755.1, APOC3, FXYD2, CD3E, LOC124900316, POU2F3-AS1, 7SK, SORL1, MIR100HG, ENSG00000254941, TMEM218, GSEC, WNK1, ERC1, ENSG00000271500, TSPAN9-IT1, AC005912.2, MRPL51, NCAPD2, ING4, AC125494.1, LRRC23, ENSG00000214826,
ENSG00000213443, CD69, LINC02470, CLEC12A, ENSG00000256155, LINC02366, CDKN1B, TUBB4BP1, AC022367.1, ENSG00000271418, RN7SKP15, ENSG00000256372, ENSG00000256987, ENSG00000257852, YARS2, AC087588.3, KIF21A, LINC02400, GXYLT1, TMEM106C, ENSG00000279840, ZNF641, AC090115.1, ENSG00000197376, ARF3,
ENSG00000272822, TUBA1C, RACGAP1, DAZAP2, BIN2, KRT80, KRT2, SPRYD3, SOAT2, ITGB7, HOXC12, AC079313.2, NCKAP1L, OR6C3, OR6C4, SARNP, ORMDL2, PYM1, AC025162.2, DGKA, RAB5B, PA2G4, NEMP1, LRP1-AS, SHMT2,
AC137834.2, ARHGAP9, MARS1, OS9, ATP23, ENSG00000251822, MIRLET7IHG, PPM1H, TBK1, ENSG00000255866, ENSG00000225422, IL22, PTPRB, TPH2, LOC101059974, NTS, MTCH2P2, FAM149DP, METAP2, CDK17, PAFAH1B2P2, LINC02453, ANKS1B, GAS2L3, ANO4,
NUP37, PARPBP, IGF1, ENSG00000289557, RIC8B, ENSG00000257545, RNU7-169P, ENSG00000256262, MYO1H, FAM222A, HVCN1, TMEM116, AC089999.1, MIR4472-2, AC125603.4, ENSG00000255575, PXN, P2RX7, HCAR1, CCDC62, MIR4304, ENSG00000256827, GLT1D1, MMP17, ENSG00000279283,
AC137590.2, CHFR, ENSG00000236617, RNU6-55P, TPTE2-AS1, GJB2, CRYL1, MIPEPP3, LOC101928764, RNF6, AL138966.2, RBBP8P2, NBEA, ENSG00000280060, MIR8079, AL589745.2, SUCLA2, NUDT15, ITM2B, RB1-DT, RB1, ENSG00000223724, TRIM13, MIR3613, SUGT1,
SUGT1-DT, UCHL3, ENSG00000261553, MYCBP2, LOC127898562, ENSG00000225579, RBM26, RBM26-AS1, SPRY2, ENSG00000234384, TPP2, AL355810.1, ENSG00000229152, ENSG00000290808, AL353704.2, SLC9D1, OR11P1P, ANG, RNASE4, TRAV32, TRAV41, TRAJ30, AJUBA, ENSG00000289968, RNF212B,
RNU6-1046P, HOMEZ, LTB4R, NUBPL, ENSG00000257155, AL355112.1, EGLN3, CFL2, QRSL1P3, FOXA1, TTC6, ENSG00000270713, SEC23A, ENSG00000258998, AL139317.3, GMFB, AP5M1, EXOC5, RNU6-341P, MIR625, AL121820.2, ZFP36L1, ENSG00000258531, RIOX1, ABCD4,
ENSG00000222604, ACYP1, RNU4ATAC14P, FOS, ENSG00000289347, AC007686.2, TMED8, SAMD15, ENSG00000258829, PSMC1, AL139193.1, ENSG00000257275, LINC02299, ENSG00000258560, YY1, LINC00523, MIR539, MIR544A, MIR889, MIR4309, LINC00605, KIF26A, ENSG00000258748, ENSG00000289840, PACS2,
TEDC1, ENSG00000258732, ARHGAP11A, ENSG00000262728, ARHGAP11A-SCG5, SCG5, AC123768.5, RYR3, ZNF770, ENSG00000137843, AC020658.3, IVD, DNAJC17, ZFYVE19, NDUFAF1, MGA, PLA2G4F, GOLM2, B2M, DUOX1, AC051619.7, COPS2, ENSG00000259467, ARPP19, CCPG1,
AC068726.1, AC090517.2, ENSG00000259557, PIF1, RASL12, KBTBD13, AC116913.1, LINC01169, ENSG00000259347, MAP2K5, MAP2K5-DT, SKOR1, ENSG00000273851, SALRNA3, STRA6, ENSG00000277718, UBL7, UBL7-DT, PRMT2IP, ENSG00000261714, HYKK, CHRNB4, MORF4L1, TMED3, ZFAND6,
STARD5, LOC105370921, ENSG00000259692, RNU1-77P, UBE2Q2P2, SNHG21, AC105339.6, SH3GL3, WDR93, PEX11A, RN7SL736P, RCCD1, AC106028.2, AC106028.4, ENSG00000272888, ENSG00000257060, GCAWKR, UQCC4, TBL3, ZNF598, SRRM2, AC004233.1, AC004233.2, RNU1-22P, RNU7-63P,
AC131649.1, AC007014.1, AC007216.3, MIR4718, AC109597.2, AC130650.2, MRTFB, MYH11, ENSG00000280265, LYRM1, DCUN1D3, ERI2, SMG1P3, ENSG00000291073, PLK1, MIR1273H, AC133552.5, LOC100128079, ATXN2L, AC145285.3, ENSG00000284649, PRRT2, ENSG00000238045, ENSG00000280893, TAOK2,
AC093512.1, AC106782.5, ZNF747, ZNF747-DT, ENSG00000261459, ENSG00000260678, AC135048.2, ORC6, ENSG00000261725, ENSG00000260281, NCOA5LP, LINC02168, RPGRIP1L, FTO, SLC12A3, DRC7, MATCAP1, FBXL9P, TMEM208, GFOD2, NUTF2, CENPT, PSMB10, ENSG00000261884, AC020978.3,
PLA2G15, AARS1, IL34, CMTR2, LOC102723786, ZNF19, AC009120.5, LDHD, ZFP1, NUDT7, ATMIN, ENSG00000197943, RN7SKP190, EMC8, AC134312.6, AC135782.3, AC010538.1, LIAT1, ENSG00000279040, ENSG00000279340, NCBP3, AC087292.1, RNF167, SPAG7, AC004771.4,
CAMTA2, AC004771.3, ENSG00000262678, ZNF594, ZNF594-DT, NUP88, RPAIN, DERL2, MIS12, ENSG00000215067, RNASEK, CHRNB1, ZBTB4, ENSG00000181222, FXR2, TMEM107, ENSG00000266824, AC027045.2, GAS7, AC005291.2, ENSG00000289964, ENSG00000263648, COX10, PLD6, LLGL1,
EPN2-AS1, AC132825.2, MTND1P15, LOC112267992, POLDIP2, VMA12, ENSG00000258924, SLC46A1, NSRP1, hsa-mir-423, MIR423, MIR3184, CPD, ENSG00000279337, AC127024.5, SPACA3, ENSG00000243423, SLFN13, LOC101927369, SOCS7, SNORA21B, CACNB1, CCR7, AC004231.3, ENSG00000278954,
P3H4, RETREG3, VAT1, LSM12, G6PC3, DCAKD, MIR5089, ENSG00000264920, FLJ40194, MBTD1, TOM1L1, VEZF1, ENSG00000280233, RNVU1-34, AC005901.1, MAP3K3, ENSG00000266155, PRKCA, C17orf58, AC005495.2, AC064805.1, NT5C, ENSG00000279035, H3-3B, SLC26A11,
SGSH, CHMP6, AC127496.5, MAFG, MAFG-AS1, OGFOD3, ENSG00000266251, ENSG00000264150, AP001011.1, ENSG00000265907, ENSG00000266373, ARHGAP28, AP005899.2, RALBP1, AP005432.2, ZNF415P1, MIMS1, RMC1, RPL23AP77, IMPACT, AC007922.1, SS18, AC011825.2, ZNF397, PIK3C3,
ENSG00000267097, AC023421.1, HAUS1, ENSG00000286583, RNA5SP456, DYM, ACAA2, SCARNA17, ENSG00000252139, ENSG00000267322, RNA5SP457, TNFRSF11A, RNU6-142P, CD226, ENSG00000278971, AC090398.2, SLC66A2, MIER2, GAMT, AC005256.1, MKNK2, SGTA, ENSG00000266959, VMAC, ENSG00000280394,
AC008760.2, SH2D3A, INSR, ENSG00000279426, ZNF317, ZNF561-AS1, AC011511.3, RAVER1, ICAM3, DNM2, MIR638, CNN1, AC018761.1, SYCE2, FARSA, PRKACA, LOC124904642, WIZ, MIR1470, CYP4F8, AC093072.1, HSH2D, CHERP, LOC105372295, SMIM7,
ENSG00000268790, BABAM1, ENSG00000269307, UBA52, UPF1, GDF1, CERS1, ENSG00000288837, TMEM161A, ZNF43, ENSG00000278895, ZNF507, PDCD5, NUDT19, ENSG00000267475, UBA2, U62631.1, ENSG00000267319, YIF1B, RASGRP4, LGALS4, NCCRP1, IFNL4, COQ8B, RAB4B,
ENSG00000268797, CEACAM21, AC243960.1, LYPD4, DEDD2, ZNF526, GSK3A, ENSG00000279539, IRGC, ZNF235, CEACAM16-AS1, APOC1P1, EML2, MYPOP, IGFL4, IGFL2-AS1, GNG8, AC008622.2, CABP5, IZUMO1, RN7SL708P, CD37, C19orf48P, SNORD88A, SNORD88B,
ENSG00000269403, FPR1, ZNF614, ENSG00000268015, ZNF880, ZNF160, KIR2DL3, ENSG00000267507, TNNT1, AC010327.7, HSPBP1, AC020922.3, RPL28, LINC01864, ZIM2-AS1, ZNF418, ENSG00000252211, ZNF837, SH3YL1, ACP1, RPL30P3, ROCK2, GREB1, LPIN1, LINC02850,
LOC107985792, ITSN2, KIF3C, MAPRE3, LOC105374378, LCLAT1, MEMO1, BIRC6-AS2, ENSG00000223951, ENSG00000187999, ENSG00000213594, C1GALT1C1L, CRIPT, VN1R18P, LOC105374593, CHAC2, AC012358.3, ENSG00000271894, ENSG00000271707, USP34, USP34-DT, XPO1, RPL21P37, EHBP1, OTX1,
ENSG00000288986, ENSG00000226819, NFU1, ENSG00000229948, ANXA4, AC016700.3, CD207, ALMS1P1, DCTN1-AS1, AC098817.1, TRIM64FP, NEURL3, MGAT4A, AC018690.1, ENSG00000226034, IL18R1, AC007278.1, SULT1C4, NPHP1, AC114776.1, SLC20A1, ENSG00000237753, AMANZI, AC104653.2, ENSG00000286873
